Organism: Homo sapiens
Source: miEAA, NPInter mature

microRNAs (13):
hsa-miR-1271-5p, hsa-miR-146a-3p, hsa-miR-146b-3p, hsa-miR-182-3p, hsa-miR-1914-3p, hsa-miR-212-3p, hsa-miR-218-1-3p, hsa-miR-302a-3p, hsa-miR-3187-3p, hsa-miR-3189-3p, hsa-miR-4326, hsa-miR-874-3p, hsa-miR-96-3p

microRNA set: PRRX1
